Disease: Hyperalgesia, Secondary
Species: Homo sapiens
Database: DisGeNET, curated associations
UMLS: C0751212
Class: Sign or Symptom

Associated genes (84):
- TRPA1 (transient receptor potential cation channel subfamily A member 1): score 0.32; CTD; 3 papers
- ADM (adrenomedullin): score 0.30; CTD; 1 papers
- AGER (advanced glycosylation end-product specific receptor): score 0.30; CTD; 1 papers
- AGT (angiotensinogen): score 0.30; CTD; 1 papers
- AIF1 (allograft inflammatory factor 1): score 0.30; CTD; 1 papers
- ALOX12 (arachidonate 12-lipoxygenase, 12S type): score 0.30; CTD; 1 papers
- ALOX5 (arachidonate 5-lipoxygenase): score 0.30; CTD; 1 papers
- AVP (arginine vasopressin): score 0.30; CTD; 1 papers
- BDKRB1 (bradykinin receptor B1): score 0.30; CTD; 3 papers
- BDKRB2 (bradykinin receptor B2): score 0.30; CTD; 3 papers
- CACNA2D1 (calcium voltage-gated channel auxiliary subunit alpha2delta 1): score 0.30; CTD; 3 papers
- CALCA (calcitonin related polypeptide alpha): score 0.30; CTD; 4 papers
- CAMK2A (calcium/calmodulin dependent protein kinase II alpha): score 0.30; CTD; 1 papers
- CCKBR (cholecystokinin B receptor): score 0.30; CTD; 1 papers
- CNR1 (cannabinoid receptor 1): score 0.30; CTD; 1 papers
- CNR2 (cannabinoid receptor 2): score 0.30; CTD; 2 papers
- COMT (catechol-O-methyltransferase): score 0.30; CTD; 1 papers
- CRHR1 (corticotropin releasing hormone receptor 1): score 0.30; CTD; 1 papers
- CSK (C-terminal Src kinase): score 0.30; CTD; 1 papers
- DRD3 (dopamine receptor D3): score 0.30; CTD; 1 papers
- EDN1 (endothelin 1): score 0.30; CTD; 1 papers
- FOS (Fos proto-oncogene, AP-1 transcription factor subunit): score 0.30; CTD; 1 papers
- GDNF (glial cell derived neurotrophic factor): score 0.30; CTD; 1 papers
- GFAP (glial fibrillary acidic protein): score 0.30; CTD; 1 papers
- GRIN1 (glutamate ionotropic receptor NMDA type subunit 1): score 0.30; CTD; 1 papers
- GRIN2B (glutamate ionotropic receptor NMDA type subunit 2B): score 0.30; CTD; 1 papers
- HMGB1 (high mobility group box 1): score 0.30; CTD; 1 papers
- HOXD1 (homeobox D1): score 0.30; CTD; 1 papers
- HTR2A (5-hydroxytryptamine receptor 2A): score 0.30; CTD; 2 papers
- IGF1 (insulin like growth factor 1): score 0.30; CTD; 1 papers
- IL1A (interleukin 1 alpha): score 0.30; CTD; 1 papers
- IL1B (interleukin 1 beta): score 0.30; CTD; 6 papers
- IL1RN (interleukin 1 receptor antagonist): score 0.30; CTD; 4 papers
- IL6 (interleukin 6): score 0.30; CTD; 3 papers
- CXCL8 (C-X-C motif chemokine ligand 8): score 0.30; CTD; 2 papers
- IL10 (interleukin 10): score 0.30; CTD; 2 papers
- INSR (insulin receptor): score 0.30; CTD; 1 papers
- ITGA2 (integrin subunit alpha 2): score 0.30; CTD; 1 papers
- KNG1 (kininogen 1): score 0.30; CTD; 17 papers
- MC1R (melanocortin 1 receptor): score 0.30; CTD; 1 papers
- MMP3 (matrix metallopeptidase 3): score 0.30; CTD; 1 papers
- MPZ (myelin protein zero): score 0.30; CTD; 1 papers
- NGF (nerve growth factor): score 0.30; CTD; 1 papers
- NOS1 (nitric oxide synthase 1): score 0.30; CTD; 1 papers
- NOS2 (nitric oxide synthase 2): score 0.30; CTD; 2 papers
- NTF3 (neurotrophin 3): score 0.30; CTD; 1 papers
- TNFRSF11B (TNF receptor superfamily member 11b): score 0.30; CTD; 1 papers
- OPRM1 (opioid receptor mu 1): score 0.30; CTD; 1 papers
- P2RX3 (purinergic receptor P2X 3): score 0.30; CTD; 1 papers
- PDYN (prodynorphin): score 0.30; CTD; 1 papers
- PNOC (prepronociceptin): score 0.30; CTD; 2 papers
- PRKCE (protein kinase C epsilon): score 0.30; CTD; 3 papers
- PRKCG (protein kinase C gamma): score 0.30; CTD; 2 papers
- PRKCZ (protein kinase C zeta): score 0.30; CTD; 1 papers
- MAPK1 (mitogen-activated protein kinase 1): score 0.30; CTD; 2 papers
- MAPK3 (mitogen-activated protein kinase 3): score 0.30; CTD; 2 papers
- MAPK7 (mitogen-activated protein kinase 7): score 0.30; CTD; 1 papers
- MAPK8 (mitogen-activated protein kinase 8): score 0.30; CTD; 1 papers
- MAPK9 (mitogen-activated protein kinase 9): score 0.30; CTD; 1 papers
- PTGER1 (prostaglandin E receptor 1): score 0.30; CTD; 1 papers
- PTGS1 (prostaglandin-endoperoxide synthase 1): score 0.30; CTD; 1 papers
- PTGS2 (prostaglandin-endoperoxide synthase 2): score 0.30; CTD; 2 papers
- PTHLH (parathyroid hormone like hormone): score 0.30; CTD; 1 papers
- RAF1 (Raf-1 proto-oncogene, serine/threonine kinase): score 0.30; CTD; 1 papers
- SCN10A (sodium voltage-gated channel alpha subunit 10): score 0.30; CTD; 1 papers
- CCL2 (C-C motif chemokine ligand 2): score 0.30; CTD; 1 papers
- SPARC (secreted protein acidic and cysteine rich): score 0.30; CTD; 1 papers
- SYN2 (synapsin II): score 0.30; CTD; 1 papers
- TAC1 (tachykinin precursor 1): score 0.30; CTD; 9 papers
- TACR1 (tachykinin receptor 1): score 0.30; CTD; 2 papers
- THBD (thrombomodulin): score 0.30; CTD; 1 papers
- TNF (tumor necrosis factor): score 0.30; CTD; 11 papers
- VIP (vasoactive intestinal peptide): score 0.30; CTD; 1 papers
- TRPV1 (transient receptor potential cation channel subfamily V member 1): score 0.30; CTD; 4 papers
- CACNA1H (calcium voltage-gated channel subunit alpha1 H): score 0.30; CTD; 2 papers
- CARTPT (CART prepropeptide): score 0.30; CTD; 1 papers
- MFN2 (mitofusin 2): score 0.30; CTD; 1 papers
- PROKR1 (prokineticin receptor 1): score 0.30; CTD; 1 papers
- SCN11A (sodium voltage-gated channel alpha subunit 11): score 0.30; CTD; 1 papers
- P2RX2 (purinergic receptor P2X 2): score 0.30; CTD; 1 papers
- GAL (galanin and GMAP prepropeptide): score 0.30; CTD; 1 papers
- SLC12A5 (solute carrier family 12 member 5): score 0.30; CTD; 1 papers
- TRPV4 (transient receptor potential cation channel subfamily V member 4): score 0.30; CTD; 1 papers
- PROK2 (prokineticin 2): score 0.30; CTD; 1 papers
